# BBSome

Organism: Homo sapiens
Source: Harmonizome dataset COMPARTMENTS Curated Protein Localization Evidence Scores 2025
Set type: cellular component
Association: protein-cellular component associations by integrating evidence from manual literature curation
Measurement: association by literature curation

A protein complex that associates with the primary cilium and is involved in cilium biogenesis; consists of seven conserved proteins: BBS1, BBS2, BBS4, BBS5, BBS7, BBS8 and BBS9. (Gene Ontology, GO_0034464)

Genes (8):
- TTC8 (tetratricopeptide repeat domain 8)
- BBIP1 (BBSome interacting protein 1)
- BBS9 (Bardet-Biedl syndrome 9)
- BBS1 (Bardet-Biedl syndrome 1)
- BBS2 (Bardet-Biedl syndrome 2)
- BBS5 (Bardet-Biedl syndrome 5)
- BBS4 (Bardet-Biedl syndrome 4)
- BBS7 (Bardet-Biedl syndrome 7)

Link: http://amigo.geneontology.org/amigo/term/GO:0034464
